Organism: Homo sapiens
Source: ChEA3 tissue library, colon
Content: genes co-expressed with the factor in samples of this tissue

Co-expressed genes (300):
ATP5PO, SLC25A5, TIMM10B, ARV1, HGH1, MAIP1, RWDD3, SPDEF, SPTSSA, AGK, IGFALS, DHRSX, OCEL1, RP11-599B13.6, PRMT7, SERPINA6, FAM120AOS, MED30, MPC1, FDX1, ZSWIM4, SLC25A38, TMEM11, ATG5, MAP10,
TMEM238L, DHRS7B, METTL25, ZXDA, HEATR3, WDR48, SMPDL3A, SKIDA1, MFSD6L, SPSB1, RBM45, PABPN1, TMPRSS4, LEMD3, BCL2L10, RP5-862P8.3, PRRT3, SPIN2B, ECRG4, RP11-1021N1.1, NDUFB2, KRT84, KRT8P43, ABI3, AC091633.2,
TEFM, TMEM126A, CRBN, EIF1, MGST2, LTC4S, HSD17B1, ELMO3, RAB19, PCSK1N, DPP3, RXRG, TPM3P1, CHMP2B, PLA2G10, SMIM22, HIC1, TLDC2, NOXO1, PMS2P7, KRTCAP2, HSD17B10, TMX2-CTNND1, TYROBP, PRR34,
MRPS6, PTGER2, GOLGA2P10, DEDD, ZFP3, ZNF596, SFN, CCL8, TPT1P2, EFNA4, GSTP1, SIK3, RABL3, WDR20, CIAPIN1, ING2, TMA16, ACBD3, C8orf88, SIGIRR, TFF3, BOLA2B, BLNK, SSBP2, ACTR3C,
TSPAN7, ATP6V1G1, SCFD1, RPS26P11, RMDN2, FRMD1, CCL7, DHRS7, TMED9, IGHMBP2, ABCC6P1, TM9SF1, PCDH19, HINT2, CD58, DEGS2, VPS37B, GEMIN7, ATP6V1G2-DDX39B, MED31, POLE4, FAAH, ACOX3, PIP4P2, XYLB,
HMGN3, PPIC, SENP8, PLSCR1, IMP3, RBM42, LMBRD1, TSPO, R3HCC1L, U2AF1, COMMD3-BMI1, PRIMPOL, KIAA0513, RABAC1, CLVS1, FOXS1, GAPDHP2, POLR3GL, MARK2, NCBP2AS2, NDRG2, TMEM25, CRHBP, ZNF771, SLC7A4,
THAP7, SLC26A6, MRPS18C, KCNK15, TUBAL3, TANGO2, LAD1, CASP9, MED29, RP5-878I13.1, HRCT1, PNLIPRP2, TMEM185A, EGLN1P1, NUDT8, KRT18P34, CLEC3B, ZDHHC13, GLYCTK, SHPK, TZMP1, SNAPC5, UNK, POLD4, NCK1,
IGKV6D-21, TAB1, RNF181, ASTE1, GAPDHP40, RP5-837I24.1, COMMD5, CIDECP1, NXPE2, SLC25A20, RCE1, WASL, BCKDHA, P2RY6, UQCR10, EPDR1, C15orf61, IKBKB, WDFY1, ERICH1, ALKBH3, SMUG1, GPR150, DPH6, CTB-134H23.3,
CKLF, GAPDHP63, CLYBL, PPIB, PEX11G, LAMTOR1, IER3IP1, PDCL, SNAP23P1, MICOS13, TECR, GGT6, CTSC, UBALD2, SLC38A12, TRAV1-1, RP11-92K2.2, PCDH20, CCDC107, LHPP, RPL36AL, HMGN5, RBKS, C11orf24, HSPE1,
NDUFA12, COX7B, DELE1, ANKRD39, IP6K2, TM4SF5, COX16, CTD-2006C1.13, CTB-50L17.14, BCL2L2-PABPN1, SLC10A7, GFRA3, TMEM171, DECR2, PNPLA7, COX7A2, PPWD1, TCEA1, RPS15AP6, ANXA2P2, NDUFC1, LXN, MESD, BOLA2, RPF1,
IL32, FMOD, FOXD2, PIP5KL1, RP11-2G17.1, RTN1, AC108479.2, ESPNP, MRPL32, KRT8P46, TCEAL9, KRT8P50, SERPINB8, KLHL32, NOG, TMEM131L, WFDC2, CSTF1, RNF121, CYP39A1, MUC1, AC096664.1, RP11-80H18.3, CISD1, ATP5MG,
C5orf15, GPR108, ATP6V1F, TAF1B, IL31RA, UBA3, PDCD6, GJA1P1, SHLD3, COX6B2, LPAR5, IFI27L2, RELCH, PCMT1, NDUFB4P1, VRK3, DYNLT2B, CNGA1, ZNF648, EYA3, DNAJB6, RP11-43F13.1, CH17-270A2.2, FXYD1, LRPAP1

Transcription factor: DMRTA1 (DMRT like family A1)
